GO term: tryptophan transport
Species: Danio rerio
Database: Gene Ontology annotations
Description: The directed movement of tryptophan, 2-amino-3-(1H-indol-3-yl)propanoic acid, into, out of or within a cell, or between cells, by means of some agent such as a transporter or pore.
Identifier: GO:0015827
Parent terms: is a amino acid transport; is a aromatic amino acid transport
Aspect: biological process
Evidence codes: IEA electronic annotation

Genes annotated directly (1):
- slc16a10 (solute carrier family 16 member 10): involved in, IEA
